Elevated circulating D-dimer concentration
Homo sapiens, Human Phenotype Ontology gene annotations

An increased concentration of D-dimers, a marker of fibrin degradation, in the blood circulation.

Identifier: HP:0033106
Synonyms: Elevated D-dimers; Elevated fibrin degradation fragment concentration
Parent terms: is a Abnormality of fibrinolysis

Genes with this phenotype in their diseases (6):
- GNA14 (G protein subunit alpha 14): Kaposiform hemangioendothelioma (ORPHA:2122, frequent)
- HLA-DQB1 (major histocompatibility complex, class II, DQ beta 1): Bullous pemphigoid (ORPHA:703, frequent)
- HLA-DRB1 (major histocompatibility complex, class II, DR beta 1): Bullous pemphigoid (ORPHA:703, frequent)
- HMOX1 (heme oxygenase 1): Heme oxygenase-1 deficiency (ORPHA:562509, frequent)
- PSMB9 (proteasome 20S subunit beta 9): proteasome-associated autoinflammatory syndrome 6 (OMIM:620796, 1/1)
- STAT2 (signal transducer and activator of transcription 2): pseudo-TORCH syndrome 3 (OMIM:618886, 2/2)
